Gene set: Ceroid lipofuscinosis neuronal 8
Species: Homo sapiens
Database: Enrichr library Rare Diseases GeneRIF ARCHS4 Predictions
Set type: genes associated with a disease
Resource: https://www.ncbi.nlm.nih.gov/gene/about-generif

Genes (200):
RP11-646I6.3, SPI1, ASB3, ZC3H11D, RASEF, CFLAR, CYB5R4, ZNF37A, EMILIN2, INO80C, SLC24A4, NQO2, ZDHHC24, CYSLTR1, FCRL5, MIPOL1, NCKAP1L, CRLF3, RP11-10O17.1, HINFP, ALPK1, NEDD4, GK5, ZNF471, HTN1,
DYNAP, RP11-536C10.3, CCDC169, ZNF101, CSPG4P12, AL023806.1, GTF2IRD2, SLC60A2, FCAR, SFT2D2, SLC37A2, CFAP54, TMEM192, TCTN1, ZNF26, APOL4, RAD51D, C15orf40, AC008072.1, INTU, LILRA6, ZBTB8B, TPH2, CATSPERB, DDHD1,
PCSK7, POU5F2, C4orf36, PLA2G7, KCNV1, FAM228B, CCDC122, IFI30, TSLIG3C, TMC2, C4BPB, PDE6A, C5AR1, WTIP, RP11-124L9.2, SPTLC3, POLR2J3, XAF1, SRD5A1, AKR1B15, TOGARAM2, AOAH, MBD5, C2orf92, ATP9B,
ZNF793, MCF2L2, RPAP2, CD84, NOPCHAP1, ZNF431, ZNF670-ZNF695, KYNU, XRCC2, TMEM182, ARL17A, RPS6KA5, SZT2, SLC27A5, REXO1L1P, ZNF519, METTL21A, TTC7B, SCAND2P, PKD1L2, MPV17L, NPL, RP11-44F14.1, ASPA, ZNF556,
SULT1B1, PDE12, P2RX4, SFXN2, CATSPER2, MYORG, WDPCP, KIAA1328, WHAMMP3, TMEM45A, FAM221A, HLA-DQA1, ATP10B, IGFL4, CCR1, CFAP69, GNRHR2, SPATA6L, CCDC30, TCAF2, HELB, RP11-153M7.3, SHISA9, C2orf81, TCEANC2,
PCDHA4, ZNF382, NLRP12, AP4S1, REL, MYLK3, NXNL2, RP11-286N22.8, ACSF3, TCF23, NAIP, PLEKHM1P1, CD68, ODF2L, SPRYD4, BCAS4, ZBTB25, SLFN12L, AGO3, CYP3A5, SLC35E3, LINC02898, FRK, C5AR2, ACOT11,
TMEM212, CYB561A3, PGBD2, ORC4, ASTN2, RILPL2, ERVW-1, SPDYE16, TIGD1, ADAMTSL3, SIGLEC9, ADGRE2, OPA3, SLC43A2, RP5-1000K24.2, KPNA5, FTO, CHST12, TEX9, SGK3, BLOC1S6, RENBP, ADAM32, MTRFR, MORC4,
RP11-307A17.2, CCDC125, ORAI2, ZNF280D, ALG11, ATXN3, FBXO15, ATP6V0A2, PEX26, FGF13, ZNF814, CA5A, NUGGC, FSIP2, RP11-455G16.1, ZSCAN30, KCNJ5, PIK3R5, GABPB2, EFCAB12, CYB5R5, B4GALNT2, OLA1P3, ZNF445, FAM241A
